Set: Presubiculum, layer 1
Species: Mus musculus
Database: Enrichr library Allen Brain Atlas
Set type: genes expressed above or below the brain average in a brain structure
Resource: http://www.brain-map.org/

Up-regulated or higher (301):
Grp, Abca12, Abca9, Abcb7, Abhd15, Acot12, Acot8, Actl9, Adam20, Adam29, Adgrf4, Aebp1, Agpat2, Alk, Alox12, Alox15, Aloxe3, Amigo3, Amn, Angptl7, Ankrd22, Apoa5, Arhgap28, Arhgap30, Arhgef16,
Arsi, Astl, Atf7, Aurkc, Axin1, Axl, Bgn, Bmp2, Bmp4, Bst1, Btn2a2, C16ORF70, C16ORF95, C1d, C1ORF185, C2, C21ORF91, C2ORF73, C3ar1, C7ORF62, Calcrl, Calhm5, Capn13, Caps2, Cpb2,
Card11, Catsperb, Catsperg2, Cav1, Ccdc121, Ccdc158, Ccin, Ccl4, Cd300lf, Cd93, Cdc14b, Cdc25c, Cdh16, Cdh19, Cdh5, Cdh9, Ceacam20, Cel, Cep350, Ces4a, Cfi, Chd1, Ciita, Cip2a, Ckmt2,
Clec12a, Cmklr2, Cnga1, Cnn1, Col1a1, Col1a2, Colec12, Cpsf4l, Creb5, CSHL1, Cstf3, Cth, CTRB2, Cutc, Cyb5r2, CYP2C9, Cytip, Dapl1, Diaph3, Dkk1, Dsc3, Dse, Dsg1a, Dusp18, Edn1,
Efcab7, Efemp1, Efna2, Egfl6, Eng, F3, Fam180a, Fastkd5, Fat4, Fbln1, Fcer2a, Fcgrt, Fiz1, Fn1, Foxd1, Fyco1, Fzd2, Garin1b, Gdpd3, Gemin4, Gli3, Glis3, Gnat1, Gpc4, Gpr141,
Gpr161, Gpr33, Gpr65, Guca1a, Guca2a, Hdac10, Heca, Higd1c, Ifi35, Igf2, Il13ra2, Il1r1, Il1rl1, Iqcf5, Itgb7, Itih2, Itih5, Itm2a, Kcng3, Kctd19, Kctd4, Kif15, Kiss1r, Knl1, Krt8,
Lat, Nrl, Lcn6, Lct, Ldlrap1, Lhx4, Lins1, Lipk, Lipm, Llph, Lrp4, Lrrc25, Lrrc39, Lrtm1, Lyz1, Mad2l1, Mad2l1bp, Magt1, Mcm6, Mei4, Mfap5, Mis18bp1, Mmd2, Mocs3, Mrc1,
Mri1, Mustn1, Mxra8, Myl2, Mylk, Myo1f, Myoc, Myom1, Nemp2, Nfkbil1, Nid1, Nr1h3, Nr3c2, Nt5c1b, Nt5c2, Nyx, Olfm4, Olfml1, Or11h6, OR11L1, Or1m1, Or4d5, Or5a1, Or6n1, OR8H1,
P2rx1, Palld, Pask, Pcgf6, Pdgfrb, Pear1, Pex12, Pgm5, Pik3c2g, Piwil4, Pkhd1l1, Pkia, Plat, Pms2, Pole, Prdm5, Prdm6, Prf1, Prox1, Prrg4, Prss58, Pygl, Rab8b, Rag1, Rai2,
Rassf7, Rbl1, Reg4, Rgn, Rhbg, Rhcg, Rhoh, Rnase10, Rnase12, Rnf111, Rnf4, Rps27l, Rras2, Rxfp1, SAA2-SAA4, Scaf11, Serping1, Serpinh1, Sinhcaf, Sipa1l3, Siral2, Six5, Slc15a1, Slc25a43, Slc26a11,
Slc30a8, Slc34a2, Slc38a11, Slc6a12, Slc6a13, Slc6a18, Slc7a11, Slmap, Smpdl3b, Sp110, Spaca7, Spata19, St6gal1, Stab1, Sun5, Taar9, Tacc3, Tap2, Tbx22, Tchhl1, Tek, Tes, Tgif2lx1, Thbd, Tlr2,
Tmc6, Tmco5a, Tmem64, Tnfsf15, Trim21, Triml1, Tssk2, Txndc2, Uaca, Ube2l6, Ucp1, Ugt3a1, Vezf1, Wdr36, Wfdc8, Wnt3a, Wtip, Xrcc3, Zbtb16, Zfp90, Zic3, Zkscan17, ZNF189, ZNF35, ZNF449,
Zpld1

Down-regulated or lower (300):
Mmp15, Pam16, Lyrm4, Bex3, Slc25a39, Slc25a17, Kif5a, Clptm1, Prkar2a, C20ORF194, Atg9b, Abhd8, Vars1, FAM127C, Ndufa12, Capn3, Dhrs13, Man1b1, Irx3, Vcp, Ddr1, Bpnt2, Pde6d, P2ry14, Ccm2,
Sdf4, TNFRSF10A, Myo10, Slc30a9, Ufsp1, LOC101929469, Sc5d, Zfp462, Mrpl19, Insig1, Cib2, Hdac6, Mtor, Col16a1, Prr18, Snrk, Zfp385b, Phlpp1, Dach2, Lsm10, Fads3, Ankrd34b, Ncoa7, Srd5a3, Hmgxb4,
Irgq, Hexim2, Klhl14, Mrps7, Gpr75, Jkamp, Cdh4, Ano10, Pnpt1, Fanci, Noc3l, Tubb4a, Lpcat1, Sfrp2, Cxcl3, Cd99l2, Gpr107, Vapa, Plk3, Mmp7, Hmga1, Eif3f, Lgr5, Hlx, Srsf1,
Pgrmc2, Ccndbp1, Nrbp1, Itgb1bp1, Kif13a, Slbp, Gtf2ird1, Rragc, Kash5, Adprh, Dnajb7, Paip2b, Ube2o, Dnmt3a, Ndufb4, C22ORF23, Cdc50b, Kti12, Omg, KIAA1377, Cacna2d2, Minar1, Tssk4, Whamm, Gtf3c5,
Dnajb4, Srxn1, Cox5a, Agrn, Cdr2, Nsfl1c, Fis1, Tmem41b, Abraxas2, Kctd8, Prpsap2, Timm23, Nme5, Folr2, Slc25a25, Prkch, Batf, Kcnt1, Zfp503, Trappc4, Zmpste24, Patz1, TAS2R16, Denr, Sanbr,
Bltp3b, N4bp3, Drc7, Pi4k2a, Ppcdc, Eml2, Fastkd2, Miga1, Cops5, Susd2, C16ORF59, Dgcr2, C15ORF26, Tmem127, Pdcd6, Plbd2, Mvk, Stx16, Mbip, Cept1, Praf2, Ccdc81, Atox1, Fam135a, mt-Nd3,
Lss, E2f3, Fdps, Plg, Usp32, Scrn1, Glra2, Mettl14, Aen, Nucb1, Eppk1, Pacc1, Carmil3, Abhd4, Tll2, Abca2, Klhdc9, Tonsl, Fmnl3, Fam193a, Sirt2, Slfn5, Fbxo3, Ech1, Psmb1,
Arl2, Adhfe1, Abcc2, Farsb, Nfatc2, Ubr4, Prmt3, Apc2, Fsd1, Tmc4, Fam20c, Psma6, Klk6, Usp14, Espl1, Htatip2, Dnajc24, Phlpp2, Ythdc1, Msh5, Cops3, Tmem185a, Tbc1d9b, Gtf3c6, Tmed3,
Slc61a1, Acly, Gria4, Cpsf2, Ralb, Gimap4, Dip2b, Iscu, Pde8a, Copa, Cpne1, Gatad1, Lin28b, Fam53c, Aatf, Mmp13, Bmp10, Ntaq1, C2ORF42, Prune2, Sgo2a, Cul4b, Gjb1, Bcl2, Mindy1,
Phb1, Hs6st2, Elp3, Nap1l4, Ubash3a, ZNF3, Sh2b2, Arl10, Mgat5, Phactr4, Zfp521, Prdx5, Phkg2, Abat, Traf5, Iars2, Antkmt, Pcyox1l, Efna5, Unc5b, Lsm3, Kif3a, Nme2, NAT6, Fbxw2,
Oxsr1, Lrrc27, Rnd3, Klhl9, Mrps6, Kat5, Apbb2, Blvra, Myh10, Rhobtb3, Kif7, Rusc1, Morf4l1, Ndufa6, Trim39, Sar1b, Synj2bp, Ostc, Tmem163, Spen, Camsap3, Snx13, Gabpb1, Tfe3, Tbk1,
Mrps2, Cacng4, Sik3, Atrx, Sirt4, Gnb3, Cul4a, Ngrn, MORC2, Scamp3, C14ORF166, Dct, Cox6a1, Hip1r, Prkcsh, B4galnt2, Copg2, Exosc4, Lpin1, Sdf2, Rala, Asb7, Cox19, Lbx1, Uggt2
